Organism: Drosophila melanogaster
Source: Gene Ontology annotations
Aspect: molecular function
Evidence codes: IBA biological aspect of ancestor; IEA electronic annotation; ISS sequence or structural similarity

Genes annotated directly (6):
- Qsox2: enables, IEA; ISS; IBA; ISS PMID:12176051
- Alr (Augmenter of liver regeneration): enables, IEA; IBA
- Ero1L (Endoplasmic reticulum oxidoreductin-1-like): enables, ISS; IEA
- Qsox1: enables, IEA; IBA; ISS PMID:12176051
- Qsox4: enables, IEA; ISS; IBA
- Qsox3: enables, IEA; ISS; IBA

GO term: flavin-dependent sulfhydryl oxidase activity
Catalysis of the reaction: [protein]-dithiol + O2 = [protein]-disulfide + H2O2 using FAD as a cofactor, leading to formation of disulfide bridges in proteins.
Identifier: GO:0016971
Synonyms: flavin-linked sulfhydryl oxidase activity
Parent terms: is a protein-disulfide reductase activity; is a thiol oxidase activity
